Organism: Schizosaccharomyces pombe
Source: Gene Ontology annotations
Aspect: molecular function
Evidence codes: IEA electronic annotation; NAS non-traceable author statement

Genes annotated directly (3):
- hus5 (small ubiquitin-like modifier-conjugating enzyme Hus5): enables, IEA
- nse2: enables, IEA
- pli1: enables, IEA

Complexes and other annotated entities (1):
- SMC5-SMC6 SUMO ligase complex: enables, NAS PMID:15601841

Further genes annotated to more specific terms (1):
- uba2

GO term: SUMO transferase activity
Catalysis of the transfer of SUMO from one protein to another via the reaction X-SUMO + Y = Y-SUMO + X, where both X-SUMO and Y-SUMO are covalent linkages.
Identifier: GO:0019789
Parent terms: is a ubiquitin-like protein transferase activity
Child terms with annotated genes: SUMO conjugating enzyme activity (2); SUMO ligase activity (2)
